Organism: Homo sapiens
Source: miEAA, GO Annotations indirect mature

microRNAs (16):
- hsa-miR-1304-3p
- hsa-miR-192-5p
- hsa-miR-215-5p
- hsa-miR-24-3p
- hsa-miR-30a-5p
- hsa-miR-30b-5p
- hsa-miR-30c-5p
- hsa-miR-30d-5p
- hsa-miR-30e-5p
- hsa-miR-4284
- hsa-miR-4325
- hsa-miR-4772-3p
- hsa-miR-4793-3p
- hsa-miR-6890-3p
- hsa-miR-8057
- hsa-miR-98-5p

microRNA set: Dbf4-dependent protein kinase complex (GO:0031431)
